eukaryotic initiation factor 4E binding
Saccharomyces cerevisiae S288C, Gene Ontology annotations

Binding to eukaryotic initiation factor 4E, a polypeptide factor involved in the initiation of ribosome-mediated translation.

Identifier: GO:0008190
Synonyms: eIF4E binding
Parent terms: is a translation initiation factor binding
Aspect: molecular function
Evidence codes: IDA direct assay; IEA electronic annotation; IPI physical interaction

Genes annotated directly (2):
- CAF20 (Caf20p): enables, IDA PMID:9707439; IEA
- EAP1 (Eap1p): enables, IDA PMID:10848587; IPI with CDC33 PMID:10848587
